Lachnospiraceae bacterium RUG226: curated Gene Ontology annotations
Source: UniProt-GOA
Evidence codes: EXP inferred from experiment

diguanylate cyclase activity (molecular function, GO:0052621)
- cdnE (c-di-GMP synthase): enables, EXP PMID:32877915
